metal ion transport
Saccharomyces cerevisiae S288C, Gene Ontology annotations

The directed movement of metal ions, any metal ion with an electric charge, into, out of or within a cell, or between cells, by means of some agent such as a transporter or pore.

Identifier: GO:0030001
Parent terms: is a monoatomic cation transport
Child terms with annotated genes: transition metal ion transport (67); potassium ion transport (19); sodium ion transport (8); calcium ion transport (11); magnesium ion transport (6)
Aspect: biological process
Evidence codes: IDA direct assay; IEA electronic annotation; IMP mutant phenotype

Genes annotated directly (3):
- BSD2 (Bsd2p): involved in, IMP PMID:9115231; IEA
- COX19 (Cox19p): involved in, IDA PMID:12171940
- RIM2 (Rim2p): involved in, IDA PMID:23800229

Genes annotated directly: involved in, IEA (12):
ALR1 ALR2 ATX2 DNM1 MNR2 SMF1 SMF2 SMF3 YKE4 ZRT1 ZRT2 ZRT3

Further genes annotated to more specific terms (86):
- FIT1 (Fit1p)
- ZRC1 (Zn(2+) transporter ZRC1)
- FET3 (ferroxidase FET3)
- MRS2 (Mrs2p)
- GMC1 (putative oxidoreductase)
- PET9 (ADP/ATP carrier protein PET9)
- GDT1 (putative ribosome biosynthesis protein GDT1)
- CCC1 (Ccc1p)
- FET5 (ferroxidase FET5)
- NHA1 (Nha1p)
- MME1 (Mme1p)
- FET4 (Fet4p)
- FRE8 (putative ferric-chelate reductase)
- ENA1 (Na(+)/Li(+)-exporting P-type ATPase ENA1)
- FRE6 (putative ferric-chelate reductase)
- MSC2 (metal cation transporter MSC2)
- GEX2 (glutathione exchanger)
- ENB1 (Enb1p)
- CCC2 (Cu(2+)-transporting P-type ATPase CCC2)
- PRM6 (pheromone-regulated K(+) transporter PRM6)
- VNX1 (calcium/hydrogen antiporter)
- ENA2 (Na(+)-exporting P-type ATPase ENA2)
- ARN1 (siderophore transporter)
- ATM1 (ATP-binding cassette Fe/S cluster precursor transporter ATM1)
- HIP1 (histidine permease)
- DAP1 (Dap1p)
- CCS1 (copper chaperone CCS1)
- ECM7 (Ecm7p)
- VCX1 (Vcx1p)
- FRE3 (ferric-chelate reductase)
- FIT3 (Fit3p)
- PHO84 (phosphate transporter PHO84)
- BXI1 (Bxi1p)
- MRS4 (Fe(2+) transporter)
- YCF1 (ATP-binding cassette glutathione S-conjugate transporter YCF1)
- FRE7 (putative ferric-chelate reductase)
- MID1 (Mid1p)
- GEX1 (glutathione exchanger)
- MFM1 (Mfm1p)
- PHO89 (Pho89p)
- TDH3 (glyceraldehyde-3-phosphate dehydrogenase (phosphorylating) TDH3)
- QDR2 (cation transporter)
- TOK1 (Tok1p)
- BPT1 (ATP-binding cassette bilirubin transporter BPT1)
- SOD1 (superoxide dismutase SOD1)
- COX17 (copper metallochaperone COX17)
- COT1 (metal cation transporter COT1)
- FRE2 (ferric/cupric-chelate reductase)
- PIC2 (Cu/Pi carrier)
- TRK2 (Trk2p)
- VHC1 (Vhc1p)
- ZRG17 (Zn(2+) transporter ZRG17)
- GEM1 (ERMES complex Ca(2+)-binding regulatory GTPase GEM1)
- MRS3 (Fe(2+) transporter)
- TRK1 (Trk1p)
- FRE4 (ferric-chelate reductase)
- MDM38 (ribosome-binding protein MDM38)
- KCH1 (Kch1p)
- FTH1 (Fth1p)
- AAC3 (ADP/ATP carrier protein AAC3)
- CSG2 (mannosylinositol phosphorylceramide synthase regulatory subunit)
- FRE5 (putative ferric-chelate reductase)
- AAC1 (ADP/ATP carrier protein AAC1)
- FIT2 (Fit2p)
- YVC1 (Yvc1p)
- YOR1 (ATP-binding cassette transporter YOR1)
- ARN2 (siderophore transporter)
- FTR1 (high-affinity iron permease FTR1)
- ATX1 (copper metallochaperone ATX1)
- KHA1 (Kha1p)
- PCA1 (cation-transporting P-type ATPase PCA1)
- MGM1 (dynamin-related GTPase MGM1)
- SIT1 (siderophore transporter)
- CTR1 (high-affinity Cu transporter CTR1)
- YLH47 (Ylh47p)
- CTR3 (high-affinity Cu transporter CTR3)
- AIM14 (putative metalloreductase)
- PUG1 (Pug1p)
- FRE1 (ferric/cupric-chelate reductase)
- PMC1 (calcium-transporting ATPase PMC1)
- CTR2 (low-affinity Cu transporter)
- ENA5 (putative Na(+)-exporting P-type ATPase ENA5)
- NHX1 (bifunctional K:H/Na:H antiporter NHX1)
- MRX19 (Mrx19p)
- CCH1 (calcium channel protein CCH1)
- PMR1 (Ca(2+)/Mn(2+)-transporting P-type ATPase PMR1)
